# positive regulation of antimicrobial peptide production

Organism: Canis lupus familiaris
Source: Gene Ontology annotations
Aspect: biological process
Evidence codes: IEA electronic annotation

Any process that activates or increases the frequency, rate, or extent of antimicrobial peptide production.

Genes annotated directly (1):
- IL17F (interleukin 17F): involved in, IEA

Further genes annotated to more specific terms (1):
- KLK7 (kallikrein related peptidase 7)

Identifier: GO:0002225
Synonyms: antimicrobial peptide induction; up regulation of antimicrobial peptide production; up-regulation of antimicrobial peptide production; upregulation of antimicrobial peptide production
Parent terms: is a positive regulation of production of molecular mediator of immune response; is a positive regulation of antimicrobial humoral response; is a regulation of antimicrobial peptide production
Regulates: positively regulates antimicrobial peptide production
Child terms with annotated genes: positive regulation of antibacterial peptide production (1)
